GO term: positive regulation of Arp2/3 complex-mediated actin nucleation
Species: Bos taurus
Database: Gene Ontology annotations
Description: Any process that activates or increases the frequency, rate or extent of Arp2/3 complex-mediated actin nucleation.
Identifier: GO:2000601
Synonyms: positive regulation of actin filament branch nucleation; positive regulation of branched actin filament nucleation
Parent terms: is a regulation of Arp2/3 complex-mediated actin nucleation; is a positive regulation of actin nucleation
Regulates: positively regulates Arp2/3 complex-mediated actin nucleation
Aspect: biological process
Evidence codes: IBA biological aspect of ancestor; IEA electronic annotation; IMP mutant phenotype

Genes annotated directly (5):
- CYFIP1 (cytoplasmic FMR1 interacting protein 1): involved in, IEA
- WASF1 (WASP family member 1): involved in, IMP PMID:23495010; IBA
- WASF3 (WASP family member 3): involved in, IBA
- NCKAP1 (NCK associated protein 1): involved in, IEA
- WASF2 (WASP family member 2): involved in, IBA
